Disease: Pendred syndrome
Species: Homo sapiens
Database: Alliance of Genome Resources disease annotations
Description: A syndrome characterized by bilateral prelingual sensorineural hearing loss and euthyroid goiter and that has material basis in homozygous or compound heterozygous mutation in the SLC26A4 gene on chromosome 7q.
Identifier: DOID:0060744
Synonyms: autosomal recessive sensorineural hearing impairment and goiter; congenital hypothyroidism due to dyshormonogenesis, 2B; deafness with goiter; genetic defect in thyroid hormonogenesis 2B; Goiter-deafness syndrome; PDS
Parent terms: is a autosomal recessive disease; is a familial thyroid dyshormonogenesis; is a sensorineural hearing loss; is a nodular goiter; is a syndrome
Evidence codes: IAGP association of genotype and phenotype; IEA electronic annotation

Associated genes (2):
- FOXI1 (forkhead box I1): implicated via orthology, IEA based on Foxi1 (Mmu)
- SLC26A4 (solute carrier family 26 member 4): implicated via orthology, IEA based on Slc26a4 (Mmu) | implicated, IAGP PMID:14508505; IAGP PMID:15355436; IAGP
